Disease: VACTERL with hydrocephalus
Species: Homo sapiens
Database: GenCC gene-disease validity submissions
Identifier: MONDO:0010172

Genes (2):
- ZIC3 (Zic family zinc finger 3): supportive (autosomal recessive, Orphanet) PMID:21465648
- FANCB (FA complementation group B): supportive (autosomal recessive, Orphanet) PMID:21910217
